Organism: Mus musculus
Source: Rat Genome Database disease ontology annotations
Evidence codes: IMP mutant phenotype; ISO sequence orthology

Genes annotated directly (14):
- Acta1 (actin alpha 1, skeletal muscle): ISO from ClinVar PMID:10508519
- Ankrd1 (ankyrin repeat domain 1): ISO PMID:14516314
- Bin1 (bridging integrator 1): ISO from CTD PMID:17676042
- Dnm2 (dynamin 2): ISO from ClinVar PMID:16199547; ISO from ClinVar PMID:16227997; ISO from CTD PMID:17376685
- Hacd1 (3-hydroxyacyl-CoA dehydratase 1): ISO from OMIA PMID:11166165
- Ldb3 (LIM domain binding 3): IMP PMID:11696561
- Mtm1 (X-linked myotubular myopathy gene 1): ISO from CTD PMID:17376685; ISO PMID:8640223
- Myf6 (myogenic factor 6): ISO from ClinVar PMID:11053684; ISO PMID:11053684
- Myh7 (myosin, heavy polypeptide 7, cardiac muscle, beta): ISO from ClinVar PMID:10024460; ISO from ClinVar PMID:10563488; ISO from ClinVar PMID:28265379; 6 more
- Neb (nebulin): ISO from ClinVar PMID:25741868
- Ryr1 (ryanodine receptor 1, skeletal muscle): ISO from ClinVar PMID:10051009; ISO from ClinVar PMID:10097181; ISO from CTD PMID:17376685; 5 more
- Selenon (selenoprotein N): ISO from ClinVar PMID:12192640
- Tpm3 (tropomyosin 3, gamma): ISO from CTD; ISO from ClinVar PMID:12467750
- Ttn (titin): ISO from ClinVar PMID:22335739

Genes annotated directly: ISO from CTD (4):
Ccdc78, Mtmr14, Orai1, Stim1

Further genes annotated to more specific terms (39):
Ascc1, Bag3, Bicd2, Capn3, Cav3, Chchd10, Chrnd, Col4a1, Col6a2, Cryab, Cyp1b1, Des, Dnmt1, Fars2, Fhl1, Flna, Flnb, Flnc, Gtf3c5, Gyg1, Hspb8, Kbtbd13, Klhl31, Ky, Lama2,
Map3k20, Myl2, Myot, Pln, Pyroxd1, Scn11a, Sftpc, Speg, Srpk3, Svil, Syne1, Tor1aip1, Trip4, Unc45b

Disease: congenital structural myopathy
A myopathy that is characterized by hypotonia, muscle weakness, and delayed development of motor skills.
Identifier: DOID:422
Synonyms: congenital fiber type disproportion myopathy; congenital non progressive myopathies; congenital non-progressive myopathy; congenital structural myopathies
Parent terms: is a physical disorder; is a congenital myopathy; is a Developmental Disease
Child terms with annotated genes: myofibrillar myopathy (25); congenital myopathy 1B (3); distal myopathy Tateyama type (1); autosomal recessive centronuclear myopathy (6); centronuclear myopathy 2 (3); centronuclear myopathy 1 (4); centronuclear myopathy 4 (1); centronuclear myopathy X-linked (1); centronuclear myopathy (21); Actin-Accumulation Myopathy (3); Myosclerosis, Autosomal Recessive (1)
